Organism: Homo sapiens
Source: GenCC gene-disease validity submissions

Genes (1):
- CERS1 (ceramide synthase 1): limited (autosomal recessive, Ambry Genetics); strong (autosomal recessive, Labcorp Genetics (formerly Invitae)) PMID:23074226 PMID:24782409; supportive (autosomal recessive, Orphanet) PMID:24782409

Disease: progressive myoclonic epilepsy type 8
Identifier: MONDO:0014545
